Organism: Caenorhabditis elegans
Source: Alliance of Genome Resources disease annotations
Evidence codes: IEA electronic annotation

Associated genes (1):
- fnip-2 (UDENN FNIP1/2-type domain-containing protein): implicated via orthology, IEA based on FNIP1 (Hsa)

Disease: immunodeficiency 93
A primary immunodeficiency disease that is characterized by onset of recurrent viral and bacterial infections, particularly with encapsulated bacteria, and hypertrophic cardiomyopathy in the first months or years of life and that has material basis in homozygous or compound heterozygous mutation in the FNIP1 gene on chromosome 5q31.
Identifier: DOID:0061063
Synonyms: IMD93; immunodeficiency 93 and hypertrophic cardiomyopathy
Parent terms: is a autosomal recessive disease; is a hypertrophic cardiomyopathy; is a primary immunodeficiency disease
